Relations of Homo sapiens ISY1-RAB43 in curated interaction databases, through Pathway Commons

ISY1-RAB43 interacts with APEX1 (BioGRID) [PMID 28986522].